Organism: Homo sapiens
Source: Enrichr library lncHUB lncRNA Co-Expression
Set type: genes whose expression correlates most with the named gene across public RNA-seq samples
Resource: https://amp.pharm.mssm.edu/lnchub/

Genes (100):
CD3E, SFTPD, CD7, SFTPA1, SFTA2, C17orf67, NAPSA, CD247, ZAP70, SH2D1A, SLAMF1, AGER, CD2, CAVIN2, PVRIG, DNTT, ROS1, ALLC, LEF1, UBASH3A, TBC1D10C, SFTPB, FOXS1, NDNF, RETN,
CD8A, LRRC36, CCR9, SYT15, TMIGD2, SLC46A2, TMEM125, RAG2, MZB1, LCK, CD4, GGTLC1, CBFA2T3, CD1E, BCL11B, TBX4, FOXF1, EFCC1, CD8B, GLI1, LAT, SFTPC, CD1A, MARCO, NFATC3,
TMEM131L, LAMP3, CD3D, HIC1, GMFG, SMPD3, CERKL, COLEC12, ELOVL4, CACNA2D2, SIT1, MCEMP1, SFTPA2, CLIC5, PTCH1, ADA, SEPTIN1, TFDP2, TBX5, ATP6AP1L, OR10R2, TECRL, GRAP2, CD1B, CD99,
HHIP, PTCRA, PITPNM2, IL7R, SH2D3C, CD1C, CD3G, LTA4H, MRC1, RNASEH2B, ARPP21, FCN3, CDKL2, PSMB11, RTKN2, CD1D, TCF7, TRAT1, MTRFR, THEMIS, SNX30, ABCA3, ARL5C, IFT57, SLC39A8

Gene list: HHIP-AS1
